GO term: positive regulation of protein localization to cell-cell junction
Species: Rattus norvegicus
Database: Gene Ontology annotations
Description: Any process that activates or increases the frequency, rate or extent of protein localization to cell-cell junction.
Identifier: GO:0150107
Parent terms: is a regulation of protein localization to cell-cell junction; is a positive regulation of protein localization
Regulates: positively regulates protein localization to cell-cell junction
Child terms with annotated genes: positive regulation of protein localization to adherens junction (1)
Aspect: biological process
Evidence codes: ISO sequence orthology

Genes annotated directly (3):
- Ctnnd1 (catenin delta 1): involved in, ISO
- Dsg2 (desmoglein 2): involved in, ISO
- Pecam1 (platelet and endothelial cell adhesion molecule 1): involved in, ISO

Further genes annotated to more specific terms (1):
- Dsg3 (desmoglein 3)
